Transcription factor: SIM1 (SIM bHLH transcription factor 1)
Species: Homo sapiens
Database: ChEA3 tissue library, other lower GI
Content: genes co-expressed with the factor in samples of this tissue

Co-expressed genes (300):
ELOVL2, RP11-578F21.1, HSPE1P5, CTC-360J11.4, ZNF879, SETD6P1, PCDHB6, WASF1P1, RP11-256K9.1, RNGTTP1, RP11-501C14.7, HFM1, CLEC6A, SLITRK2, TRIQK, RP11-514O12.4, LPAL2, ZNF491, DDX20, AC008914.1, FANCB, AL772307.1, AC019097.7, SSX3, KCNH5,
CNTN6, CDC7, RP11-21G15.1, ZUP1, MOB4, NPM1P35, AFP, RP11-346E8.1, SAMTOR, TAF4B, VN1R1, RP11-613H2.2, ZNF223, PCDHB12, RANBP3L, RPE, TAF13P2, ONECUT1, RP11-573M3.3, RAB39A, MTND4LP14, KYNUP3, NXPH2, PTPRD, CCNJ,
TRUB1, MAPK6P2, PDC, COX6CP1, TXLNB, PMP2, SEPTIN7, RP3-455H14.1, RP11-349G13.3, RP11-101E19.8, CASD1, PIGUP1, SNRPCP6, CYCSP52, OR5K2, LRRC40, ADAM3B, RP11-101E3.5, UBL5P4, RP11-416N13.1, GYS2, ZNF660, CTD-2062F14.2, AC087350.1, RP11-153M7.3,
FP325317.1, MAB21L1, PWWP2A, ZNF732, TIPRL, AF165138.7, CENPK, KCNH7, RP1-39G22.4, ZNF624, MEMO1P5, MYO5BP1, RP1-28C20.1, MTCO1P19, XRCC4, AC242988.1, PGAM1P9, USP1, AL592183.1, DCK, CTD-2542C24.3, RP11-583F2.6, CTD-2124B8.2, LRRC70, MTCO2P16,
NFYB, CHM, LRRCC1, SERPINB3, CACNA2D1, GOLGA8F, CNBD1, PPIAP33, EID2, BBS10, PGAP1, AASDHPPT, TOMM70, GNPDA2, DOK6, RP11-411B10.8, RP11-366M4.1, ZNF92, MS4A6E, AGTR1, RP5-828K20.1, PIGY, BMS1P16, TFAM, ETAA1,
GAS2, RP11-16E23.4, RAP2A, EGFL6, RP11-402J7.2, AC112198.1, TAF5, SNRPGP14, PAX6, SERPINB4, HECTD2, ARPP19, TRIT1, NECAB1, CTD-2561J22.2, LARP7P2, LIPI, TCERG1, MRPS36P4, RBPJ, ALG6, ZNF300, FABP7P1, TRMT5, RAD23B,
RP5-1052I5.2, AC018867.1, NEUROD4, WDR36, GTF2H2B, TREML3P, RNF2, ZBTB26, EPM2AIP1, G2E3, RPL31P52, PEX3, PSMC6, LRRC72, GPR85, ZNF492, BNIP3P17, PPP4R4, ZNF887P, TMEM167A, TRGJP1, TNPO1, RP11-548K12.1, HLTF, TRIM23,
G3BP1, PEG3, SERPINB7, SPCS3, NTAN1P3, RSL24D1P8, SLC6A1, RP11-92K2.2, SMIM9, RP11-526D8.11, KRR1P1, RP11-344N10.4, ZNF878, SUV39H2, SMIM13, PHTF1, PLK4, PABIR1, SAR1A, RP11-259P15.3, C2orf66, KIF20B, CTD-3148I10.9, CPSF6, ZNF676,
RP1-7G5.5, UBE2E1, ZNF354A, PXDNL, CKLF-CMTM1, FTH1P19, RP11-758I14.3, IFNW1, EED, AC011816.1, RP11-252P18.1, TPT1P9, FLRT2, ZNF225, RYR2, ZNF354C, YOD1, C18orf54, ZDHHC17, EIF4EP1, RP11-730A19.7, SETP8, BCLAF1, DNM1L, ETNK1,
HAUS1P1, ZFP1, PARP4P2, RP11-342L8.2, MAK16, SRSF10, BAG4, PPP1R12A, PRPF40A, AL138706.1, PDCD2, SEC61A2, NAP1L3, SMARCAD1, ZNF670, RP4-777G9.1, DNA2, PDE6C, SRSF1, EIF1AX, CTD-2623N2.3, ST13P12, RP11-38C17.1, GEMIN8P3, HS6ST2,
CEP85L, AKR1B10P2, CCDC88A, ERICH6B, ZHX1, ZNF654, NCAM2, APPL1, AC091492.2, SCOC, SETP1, SFR1P1, RBM26, NME8, TMEM170B, PYGO1, ZBTB14, NUFIP2, NDC1, ZFP69, RP11-2H8.4, RP11-557J10.3, C4orf46, ARL5B, CLEC1B,
EPGN, CTD-2267D19.7, CYCSP32, SNAP91, ZNF606, UBE2D1, TTK, IL26, RAD1P1, QKI, CNOT7, DR1, AGL, FGF8, RP11-142C4.5, NXT2, DCD, EFCAB7, TMTC3, HDAC2, NEDD1, IMPACT, CIP2A, RBM24, RPL6P25
